autosomal recessive nonsyndromic deafness 124
Xenopus laevis, Alliance of Genome Resources disease annotations

An autosomal recessive nonsyndromic deafness characterized by congenital progressive sensorineural hearing loss that has material basis in homozygous or compound heterozygous mutation in the PKHD1L1 gene on chromosome 8q23.

Identifier: DOID:0070676
Synonyms: autosomal recessive deafness 124; AUTOSOMAL RECESSIVE NONSYNDROMIC HEARING LOSS 124; DFNB124; PKHD1L1-RELATED DISORDER
Parent terms: is a autosomal recessive nonsyndromic deafness
Evidence codes: IEA electronic annotation

Associated genes (1):
- pkhd1l1.L (PKHD1 like 1, gene 1 L homeolog): implicated via orthology, IEA based on PKHD1L1 (Hsa)
